regulation of signal transduction
Canis lupus familiaris, Gene Ontology annotations

Any process that modulates the frequency, rate or extent of signal transduction.

Identifier: GO:0009966
Parent terms: is a regulation of cell communication; is a regulation of signaling; is a regulation of response to stimulus
Regulates: regulates signal transduction
Child terms with annotated genes: regulation of cytokine-mediated signaling pathway (73); signal complex assembly (2); regulation of G protein-coupled receptor signaling pathway (89); regulation of smoothened signaling pathway (42); regulation of Toll signaling pathway (4); regulation of Notch signaling pathway (49); regulation of abscisic acid-activated signaling pathway (1); positive regulation of signal transduction (913); negative regulation of signal transduction (781); regulation of signaling receptor activity (2); regulation of platelet-derived growth factor receptor signaling pathway (11); adaptation of signaling pathway (10); regulation of Wnt signaling pathway (201); regulation of vascular endothelial growth factor receptor signaling pathway (15); regulation of lipopolysaccharide-mediated signaling pathway (11); regulation of fibroblast growth factor receptor signaling pathway (14); regulation of insulin-like growth factor receptor signaling pathway (9); regulation of insulin receptor signaling pathway (35); regulation of antigen receptor-mediated signaling pathway (42); regulation of neurotrophin TRK receptor signaling pathway (4); regulation of Fc receptor mediated stimulatory signaling pathway (4); regulation of growth hormone receptor signaling pathway (5); regulation of pattern recognition receptor signaling pathway (118); regulation of transmembrane receptor protein serine/threonine kinase signaling pathway (137); modulation of excitatory postsynaptic potential (13); modulation of inhibitory postsynaptic potential (1); extracellular regulation of signal transduction (1); regulation of glutamate receptor signaling pathway (7); regulation of vascular endothelial growth factor signaling pathway (12); regulation of ERBB signaling pathway (46); regulation of Fas signaling pathway (3); regulation of hepatocyte growth factor receptor signaling pathway (4); regulation of intracellular signal transduction (1204); regulation of glucose mediated signaling pathway (1); regulation of neuronal signal transduction (1); regulation of receptor signaling pathway via STAT (42); regulation of postsynapse to nucleus signaling pathway (1); regulation of CD40 signaling pathway (1); regulation of integrin-mediated signaling pathway (8); regulation of apoptotic signaling pathway (174); regulation of semaphorin-plexin signaling pathway (2)
Aspect: biological process
Further genes annotated only to more specific terms: 1775
Evidence codes: IBA biological aspect of ancestor; IEA electronic annotation

Genes annotated directly (1):
- NCLN (nicalin): involved in, IEA; IBA

Genes annotated directly: involved in, IEA (61):
BMP7, CCNK, CDK13, CNKSR2, CSF2, DAND5, ERBB4, ERFE, FAIM, GPC1, GPC2, GPC3, GPC4, GPC5, GPC6, GRK2, GRK3, GRK4, GRK6, HIC1, HIF1AN, IGBP1, IGFBP7, INPP5D, INPPL1,
IPCEF1, ITGB1BP1, LCMT1, LURAP1, NKX3-1, NLK, PARK7, PHF19, PHIP, PINK1, PPP1R2, PPP1R2C, PTEN, PTPN1, RGS22, RPGRIP1L, SALL1, SALL3, SH2D1A, SH2D1B, SPRED1, SPRED2, SPRED3, SPRY1, SPRY2,
SPRY3, SPRY4, STK32A, STK32B, TAX1BP3, UGCG, ULK4, USP34, VEPH1, WWOX, ZMYND11

Genes annotated directly: involved in, IBA (22):
NCS1 NCALD PPP6R2 VSNL1 JMJD7 A0A8I3NIZ6 AFAP1 RCVRN KCNIP2 DBNDD1 DTNBP1 GUCA1C GUCA1B HPCAL1 GUCA1A HSPBAP1 DBNDD2 CLXN KCNIP3 PPP6R1 TYW5 KDM8

Genes annotated directly: involved in, IBA; IEA (8):
- KAZALD1 (Kazal type serine peptidase inhibitor domain 1)
- GRK7 (G protein-coupled receptor kinase 7)
- GRK5 (G protein-coupled receptor kinase 5)
- LURAP1L (leucine rich adaptor protein 1 like)
- STK32C (serine/threonine kinase 32C)
- IGFBPL1 (insulin like growth factor binding protein like 1)
- GRK1 (G protein-coupled receptor kinase 1)
- NCOA5 (nuclear receptor coactivator 5)
